Organism: Caenorhabditis elegans
Source: WormEnrichr library GO Molecular Function AutoRIF Predicted zscore
Set type: genes predicted for the term from their co-expression with genes already linked to it

Genes (200):
grk-1 daf-3 F54C8.6 jac-1 rbr-2 csk-1 nhr-71 lin-14 nosr-1 gei-8 dip-2 atg-18 baz-2 F28C1.3 nog-1 F25B4.3 cdc-25.2 sli-1 M163.1 tol-1 efn-4 rpi-2 miz-1 tent-5 gap-2
wnk-1 unc-94 zfp-1 unc-108 piki-1 F42A6.6 ebax-1 cbp-1 aat-3 Y44A6C.1 gei-4 K10C3.4 T28B8.1 T28B11.1 lst-6 chd-3 ntl-4 pkn-1 T05C3.2 daf-4 spat-3 F31A3.5 pek-1 myrf-2 mdt-15
unc-84 CC8.2 bet-2 gpb-1 coh-1 nhr-49 cnt-2 K09F5.6 mig-38 cam-1 toe-4 sax-3 din-1 jmjd-2 ztf-6 gmeb-1 unc-44 ain-2 pis-1 frm-7 nlr-1 wdr-23 vav-1 daf-19 smk-1
epg-7 F38B7.3 dct-1 snx-27 scd-1 spc-1 igcm-3 M01H9.3 npr-14 vhp-1 xpo-1 ztf-22 R06C1.6 rig-1 lin-28 memo-1 M02E1.1 sdc-3 vab-1 F58D5.5 mtm-3 nhr-4 sur-2 atg-2 F26F12.3
cls-3 magi-1 T04C9.1 ten-1 fbxc-51 dpy-21 unc-40 zoo-1 akap-1 asd-1 nhr-20 gei-17 nhr-70 nhr-46 lin-66 mep-1 egl-27 Y43F8B.2 Y57G11C.18 hif-1 tam-1 fzr-1 ipla-2 wdfy-3 ZK484.3
nhl-3 F46H5.4 gsp-2 sea-2 cpt-1 ztf-17 Y41D4A.7 unc-73 scrm-1 pde-2 lin-59 sup-37 daf-5 oga-1 R04E5.8 fbxl-1 sor-1 lrp-2 kpc-1 C06B8.7 cdc-14 ogt-1 nhr-88 bath-44 nurf-1
let-526 chd-7 rho-1 nra-1 ddr-2 T09B4.5 mbk-2 ikke-1 ztf-7 lit-1 mml-1 tir-1 F53C11.5 unc-51 skr-19 madd-2 Y43F8C.3 olrn-1 mec-8 dlg-1 C24A8.6 Y50D7A.8 lsy-12 sax-1 F32B5.6
lin-17 pqn-65 hpk-1 nhr-274 sup-26 ptp-3 set-16 sop-2 pmk-2 mstr-1 Y39G10AR.11 rpm-1 unc-34 epn-1 mab-20 lact-4 sma-9 dpy-27 mnk-1 zer-1 C33A11.2 atf-7 fkh-7 hda-4 daf-1

Gene set: protein kinase inhibitor activity (GO:0004860)
